Gene list: stasis
Species: Homo sapiens
Database: Harmonizome dataset GeneRIF Biological Term Annotations
Set type: biological term
Association: gene-biological term associations from literature-supported statements describing functions of genes
Measurement: association by literature curation

Genes (13):
ADIPOQ, ADORA2B, BAX, BCL2, CXCL8, CYP2C19, F5, IL6, ITGAM, LTBR, MYLK, NAA10, TNF
